# MP:0011102 embryonic lethality, incomplete penetrance

Organism: Mus musculus
Source: Enrichr library MGI Mammalian Phenotype 2017
Set type: genes associated with a phenotype

Genes (45):
- Tmem107 (transmembrane protein 107)
- Aggf1 (angiogenic factor with G patch and FHA domains 1)
- P3h2 (prolyl 3-hydroxylase 2)
- Pax3 (paired box 3)
- Optn (optineurin)
- Tbx3 (T-box 3)
- Stip1 (stress-induced phosphoprotein 1)
- Prkci (protein kinase C, iota)
- Rpl24 (ribosomal protein L24)
- Pax6 (paired box 6)
- Mta2 (metastasis-associated gene family, member 2)
- Zfp42 (zinc finger protein 42)
- Mib2 (mindbomb E3 ubiquitin protein ligase 2)
- Sox18 (SRY (sex determining region Y)-box 18)
- Npr2 (natriuretic peptide receptor 2)
- Porcn (porcupine O-acyltransferase)
- Itga7 (integrin alpha 7)
- Rela (Rela proto-oncogene, NFKB subunit)
- Foxp2 (forkhead box P2)
- Rcor1 (REST corepressor 1)
- Elovl6 (ELOVL fatty acid elongase 6)
- Palb2 (partner and localizer of BRCA2)
- Itgb1 (integrin beta 1 (fibronectin receptor beta))
- Aifm1 (apoptosis-inducing factor, mitochondrion-associated 1)
- Hic2 (hypermethylated in cancer 2)
- Wdr48 (WD repeat domain 48)
- Tro (trophinin)
- Dhcr7 (7-dehydrocholesterol reductase)
- F2 (coagulation factor II)
- Mad2l2 (MAD2 mitotic arrest deficient-like 2)
- Dnajc24 (DnaJ heat shock protein family (Hsp40) member C24)
- Kmt2b (lysine (K)-specific methyltransferase 2B)
- Fktn (fukutin)
- Becn2 (beclin 2)
- Pik3cb (phosphatidylinositol-4,5-bisphosphate 3-kinase catalytic subunit beta)
- Tulp3 (TUB like protein 3)
- Kmt2c (lysine (K)-specific methyltransferase 2C)
- TP63
- Il6st (interleukin 6 signal transducer)
- Dnd1 (DND microRNA-mediated repression inhibitor 1)
- Lfng (LFNG O-fucosylpeptide 3-beta-N-acetylglucosaminyltransferase)
- Ccn3 (cellular communication network factor 3)
- Gtf2i (general transcription factor II I)
- Kif18a (kinesin family member 18A)
- Prkd1 (protein kinase D1)
